Gene list: Disorders of Sex Development
Species: Homo sapiens
Database: Enrichr library DisGeNET
Set type: genes associated with a disease
Resource: https://www.disgenet.org

Genes (60):
- AKR1C1 (aldo-keto reductase family 1 member C1)
- AKR1C2 (aldo-keto reductase family 1 member C2)
- AKR1C3 (aldo-keto reductase family 1 member C3)
- AR (androgen receptor)
- ARX (aristaless related homeobox)
- ATP6V0A4 (ATPase H+ transporting V0 subunit a4)
- ATRX (ATRX chromatin remodeler)
- CBX2 (chromobox 2)
- CDKN1C (cyclin dependent kinase inhibitor 1C)
- CHD7 (chromodomain helicase DNA binding protein 7)
- CUL4B (cullin 4B)
- CYB5A (cytochrome b5 type A)
- CYP11A1 (cytochrome P450 family 11 subfamily A member 1)
- CYP11B1 (cytochrome P450 family 11 subfamily B member 1)
- CYP17A1 (cytochrome P450 family 17 subfamily A member 1)
- CYP19A1 (cytochrome P450 family 19 subfamily A member 1)
- CYP21A2 (cytochrome P450 family 21 subfamily A member 2)
- DGKQ (diacylglycerol kinase theta)
- DHCR7 (7-dehydrocholesterol reductase)
- DHH (desert hedgehog signaling molecule)
- DMRT1 (doublesex and mab-3 related transcription factor 1)
- ERAL1 (Era like 12S mitochondrial rRNA chaperone 1)
- GADD45G (growth arrest and DNA damage inducible gamma)
- GATA4 (GATA binding protein 4)
- GLI2 (GLI family zinc finger 2)
- HHAT (hedgehog acyltransferase)
- HSD17B2 (hydroxysteroid 17-beta dehydrogenase 2)
- HSD17B3 (hydroxysteroid 17-beta dehydrogenase 3)
- HSD3B2 (hydroxy-delta-5-steroid dehydrogenase, 3 beta- and steroid delta-isomerase 2)
- INPP5E (inositol polyphosphate-5-phosphatase E)
- KLK3 (kallikrein related peptidase 3)
- LHCGR (luteinizing hormone/choriogonadotropin receptor)
- MAMLD1 (mastermind like domain containing 1)
- MAP3K1 (mitogen-activated protein kinase kinase kinase 1)
- MAP3K4 (mitogen-activated protein kinase kinase kinase 4)
- MCM5 (minichromosome maintenance complex component 5)
- NR0B1 (nuclear receptor subfamily 0 group B member 1)
- NR5A1 (nuclear receptor subfamily 5 group A member 1)
- PAX6 (paired box 6)
- POR (cytochrome p450 oxidoreductase)
- POU5F1 (POU class 5 homeobox 1)
- QPCT (glutaminyl-peptide cyclotransferase)
- RPL10 (ribosomal protein L10)
- RSPO1 (R-spondin 1)
- SAMD9 (sterile alpha motif domain containing 9)
- SEMA3E (semaphorin 3E)
- SGPL1 (sphingosine-1-phosphate lyase 1)
- SLC22A3 (solute carrier family 22 member 3)
- SOX10 (SRY-box transcription factor 10)
- SOX9 (SRY-box transcription factor 9)
- SRD5A2 (steroid 5 alpha-reductase 2)
- SRY (sex determining region Y)
- STAR (steroidogenic acute regulatory protein)
- TAF4B (TATA-box binding protein associated factor 4b)
- TOE1 (target of EGR1, exonuclease)
- TSPYL1 (TSPY like 1)
- TWIST2 (twist family bHLH transcription factor 2)
- WNT4 (Wnt family member 4)
- WT1 (WT1 transcription factor)
- ZFPM2 (zinc finger protein, FOG family member 2)
